Pathway: Heterotrimeric G-protein signaling pathway-rod outer segment phototransduction
Species: Rattus norvegicus
Database: PANTHER Pathway, Enrichment Map gene sets
Identifier: P00028
Note: members projected from human orthologs

Genes (26):
Calml3 Cnga1 Cnga3 Cngb1 Cngb3 Gnat1 Gnb1 Gnb2 Gnb4 Gnb5 Gng10 Gng12 Gng13 Gng3 Gng5 Gng7 Gng8 Gngt1 Gngt2 Grk1 Pdc Pde6a Pde6b Rcvrn Rgs9
Rho
